# Noonan syndrome 6

Organism: Rattus norvegicus
Source: Rat Genome Database disease ontology annotations
Evidence codes: ISO sequence orthology

A Noonan syndrome that has material basis in heterozygous mutation in the NRAS gene on chromosome 1p13.

Genes annotated directly (1):
- Nras (NRAS proto-oncogene, GTPase): ISO from CTD; ISO from OMIM; ISO from ClinVar PMID:12727991

Identifier: DOID:0060584
Synonyms: NS6
Parent terms: is a autosomal dominant disease; is a Noonan syndrome
